# pontocerebellar hypoplasia type 10

Organism: Danio rerio
Source: Alliance of Genome Resources disease annotations
Evidence codes: IEA electronic annotation

A pontocerebellar hypoplasia that is characterized by severe developmental delays, progressive microcephaly, spasticity and seizure, has material basis in autosomal recessive inheritance of mutation in the CLP1 gene.

Associated genes (1):
- clp1 (cleavage factor polyribonucleotide kinase subunit 1): implicated via orthology, IEA based on CLP1 (Hsa), Clp1 (Mmu), cbc (Dme)

Identifier: DOID:0060279
Synonyms: PCH10
Parent terms: is a pontocerebellar hypoplasia
